microRNA set: HP1BP3
Species: Homo sapiens
Database: miEAA, miRTarBase mature

microRNAs (38):
hsa-miR-6757-3p, hsa-miR-367-3p, hsa-miR-92b-3p, hsa-miR-6729-5p, hsa-miR-455-3p, hsa-miR-7847-3p, hsa-miR-500a-3p, hsa-miR-3160-3p, hsa-miR-1-3p, hsa-miR-4487, hsa-miR-1228-3p, hsa-miR-6499-3p, hsa-miR-6840-3p, hsa-miR-4486, hsa-miR-4649-5p, hsa-miR-92a-3p, hsa-miR-5186, hsa-miR-558, hsa-miR-665, hsa-miR-6086, hsa-miR-7703, hsa-miR-32-5p, hsa-miR-302f, hsa-miR-363-3p, hsa-miR-382-3p,
hsa-miR-4793-3p, hsa-miR-219b-3p, hsa-miR-3689d, hsa-miR-767-5p, hsa-miR-29b-3p, hsa-miR-218-5p, hsa-miR-193b-3p, hsa-miR-6880-5p, hsa-miR-6134, hsa-miR-25-3p, hsa-miR-6516-5p, hsa-miR-377-5p, hsa-miR-6851-5p
